Pgr (progesterone receptor) (part 2 of 4)
Mus musculus, TFLink, small- and large-scale evidence

Targets, continued:
Gm16485, Gm17604, Gm20403, Gm20422, Gm20431, Gm20441, Gm20449, Gm20458, Gm20503, Gm20517, Gm20521, Gm20532, Gm20661, Gm20695, Gm20696, Gm20708, Gm20715, Gm21738, Gm21974, Gm21976, Gm21981, Gm21983, Gm21985, Gm21992, Gm26620,
Gm26920, Gm26938, Gm26965, Gm27021, Gm27029, Gm28036, Gm28042, Gm28043, Gm28044, Gm28047, Gm28051, Gm28308, Gm28539, Gm28557, Gm28778, Gm29094, Gm29394, Gm29427, Gm29609, Gm2a, Gm3086, Gm37240, Gm37988, Gm42688, Gm42791,
Gm42878, Gm43302, Gm43552, Gm43720, Gm44503, Gm49342, Gm49486, Gm49948, Gm5113, Gm5148, Gm5150, Gm527, Gm5444, Gm5447, Gm5464, Gm5468, Gm5475, Gm5617, Gm5627, Gm6034, Gm6658, Gm7008, Gm8439, Gm9776, Gm9837,
Gm9903, Gm9936, Gm9949, Gm9958, Gm9978, Gmcl1, Gmds, Gmeb1, Gmeb2, Gmfb, Gmfg, Gmip, Gmppa, Gmppb, Gmpr, Gmpr2, Gmps, Gna11, Gna12, Gna13, Gna14, Gnai1, Gnai2, Gnai3, Gnao1,
Gnaq, Gnas, Gnaz, Gnb1, Gnb1l, Gnb2, Gne, Gng10, Gng12, Gng2, Gng5, Gng8, Gnl1, Gnl2, Gnl3, Gnmt, Gnpat, Gnpda1, Gnpda2, Gnpnat1, Gnptab, Gnptg, Gns, Golga1, Golga2,
Golga3, Golga4, Golga5, Golga7, Golgb1, Golph3, Golph3l, Golt1b, Gon7, Gopc, Gorasp1, Gorasp2, Gosr1, Gosr2, Got1, Got1l1, Got2, Gpaa1, Gpalpp1, Gpam, Gpat3, Gpat4, Gpatch1, Gpatch2, Gpatch2l,
Gpatch3, Gpatch4, Gpatch8, Gpbar1, Gpbp1, Gpc2, Gpc4, Gpc6, Gpcpd1, Gpd1l, Gpd2, Gphn, Gphr, Gpi1, Gpkow, Gpld1, Gpm6b, Gpn1, Gpn2, Gpn3, Gpr107, Gpr108, Gpr137, Gpr137c, Gpr141,
Gpr146, Gpr155, Gpr156, Gpr157, Gpr161, Gpr17, Gpr180, Gpr19, Gpr20, Gpr3, Gpr35, Gpr39, Gpr4, Gpr68, Gpr82, Gpr88, Gprasp1, Gprasp3, Gprc5a, Gprc5b, Gprc5c, Gprc6a, Gprin3, Gps1, Gps2,
Gpsm1, Gpsm2, Gpt2, Gpx1, Gpx3, Gpx4, Gpx8, Gramd1a, Gramd1b, Gramd1c, Gramd2a, Gramd2b, Gramd4, Grap, Grb10, Grb14, Grb2, Grb7, Grcc10, Greb1, Greb1l, Grhl1, Grhl2, Grhpr, Grik2,
Grik4, Grik5, Grin1, Grina, Gripap1, Grk4, Grk5, Grk6, Grm8, Grn, Grpel1, Grpel2, Grsf1, Grtp1, Grwd1, Gsap, Gscdt, Gsdma2, Gsdmc, Gsdmd, Gsdme, Gse1, Gsk3a, Gsk3b, Gskip,
Gsn, Gspt1, Gspt2, Gsr, Gss, Gsta2, Gsta3, Gsta4, Gsta5, Gstcd, Gstk1, Gstm1, Gstm2, Gstm4, Gstm5, Gstm7, Gsto1, Gstp1, Gstt1, Gstt2, Gstt3, Gstz1, Gtf2a1, Gtf2a2, Gtf2b,
Gtf2e1, Gtf2e2, Gtf2f2, Gtf2h1, Gtf2h2, Gtf2h3, Gtf2h4, Gtf2h5, Gtf2i, Gtf2ird2, Gtf3c1, Gtf3c2, Gtf3c3, Gtf3c4, Gtf3c5, Gtf3c6, Gtpbp1, Gtpbp10, Gtpbp2, Gtpbp3, Gtpbp4, Gtpbp6, Gtpbp8, Gtse1, Gucd1,
Gucy1a1, Gucy1a2, Gucy1b1, Guf1, Guk1, Gulp1, Gusb, Gxylt1, Gys1, Gzf1, Gzmb, H13, H19, H1f1, H1f10, H1f2, H1f3, H1f4, H2-Q6, H2-Q7, H2-T22, H2-T23, H2-T24, H2ac10, H2ac11,
H2ac12, H2ac13, H2ac15, H2ac18, H2ac20, H2ac21, H2ac22, H2ac23, H2ac25, H2ac4, H2ac6, H2ac7, H2ac8, H2aj, H2ax, H2az1, H2az2, H2bc14, H2bc18, H2bc21, H2bc27, H2bc3, H2bc4, H2bc7, H2bc9,
H3-3a, H3c1, H3c2, H4c1, H60b, Habp4, Hacd2, Hacd4, Hace1, Hacl1, Hacl2, Hadha, Hadhb, Hagh, Haghl, Hal, Harbi1, Hars1, Hars2, Hat1, Haus1, Haus2, Haus3, Haus4, Haus5,
Haus6, Haus7, Haus8, Havcr2, Hax1, Hbegf, Hbp1, Hbs1l, Hc, Hcar2, Hccs, Hcfc1, Hcfc1r1, Hcfc2, Hcls1, Hcn1, Hcn2, Hdac1, Hdac11, Hdac4, Hdac5, Hdac6, Hdac7, Hdac9, Hdc,
Hddc2, Hddc3, Hdgf, Hdgfl2, Hdgfl3, Hdhd2, Hdlbp, Heatr1, Heatr3, Heatr5a, Heatr6, Hebp2, Heca, Hectd1, Hectd2, Hectd3, Hectd4, Heg1, Helb, Helq, Hemk1, Hemk2, Hepacam2, Heph, Herc1,
Herc2, Herc3, Herc4, Herc6, Herpud1, Herpud2, Hes1, Hes6, Hexa, Hexb, Hexd, Hexim1, Hexim2, Hey2, Heyl, Hfe, Hgf, Hgfac, Hgh1, Hgs, Hgsnat, Hhex, Hibadh, Hibch, Hic2,
Hid1, Hif1a, Hif1an, Higd1a, Higd1b, Higd2a, Hikeshi, Hilpda, Hinfp, Hint1, Hint2, Hint3, Hip1, Hip1r, Hipk1, Hipk2, Hipk3, Hira, Hirip3, Hist1h2ap, Hivep1, Hivep2, Hivep3, Hjurp, Hk1,
Hk2, Hlcs, Hlf, Hlx, Hmbox1, Hmbs, Hmces, Hmcn2, Hmg20a, Hmg20b, Hmga1, Hmgb1, Hmgb2, Hmgb3, Hmgcl, Hmgcr, Hmgcs1, Hmgcs2, Hmgn1, Hmgn2, Hmgn3, Hmgxb3, Hmgxb4, Hmmr, Hmox1,
Hmox2, Hnmt, Hnrnpa0, Hnrnpa1, Hnrnpa2b1, Hnrnpa3, Hnrnpab, Hnrnpc, Hnrnpd, Hnrnpdl, Hnrnpf, Hnrnph1, Hnrnph2, Hnrnph3, Hnrnpk, Hnrnpl, Hnrnpll, Hnrnpm, Hnrnpr, Hnrnpu, Hnrnpul1, Homer1, Homer2, Homer3, Homez,
Hook1, Hook2, Hook3, Hopx, Hoxa3, Hoxa7, Hoxa9, Hoxb5, Hoxb9, Hoxc10, Hoxc5, Hoxc6, Hoxc9, Hoxd10, Hoxd8, Hp, Hp1bp3, Hpcal1, Hpdl, Hpf1, Hpgd, Hpgds, Hpn, Hprt1, Hps1,
Hps4, Hps5, Hps6, Hpx, Hras, Hrct1, Hrh1, Hrh3, Hs1bp3, Hs2st1, Hs3st1, Hs3st3b1, Hs6st1, Hsbp1, Hscb, Hsd11b1, Hsd17b10, Hsd17b11, Hsd17b12, Hsd17b14, Hsd17b4, Hsd17b7, Hsd17b8, Hsd3b7, Hsdl1,
Hsdl2, Hsf1, Hsf2, Hsf2bp, Hsf3, Hsf4, Hsp90aa1, Hsp90ab1, Hsp90b1, Hspa13, Hspa14, Hspa1a, Hspa1b, Hspa1l, Hspa2, Hspa4, Hspa4l, Hspa5, Hspa8, Hspa9, Hspb1, Hspb2, Hspb6, Hspb8, Hspb9,
Hspbp1, Hspd1, Hspe1, Hspg2, Hsph1, Htatip2, Htatsf1, Htr1b, Htra1, Htra2, Htra3, Hunk, Hus1, Huwe1, Hyal1, Hyal3, Hycc1, Hykk, Hyls1, Hyou1, Hypk, Iah1, Iars1, Iba57, Ibtk,
Ica1, Icam1, Icam2, Icam5, Ice1, Ice2, Icmt, Icosl, Id1, Id2, Id3, Id4, Ide, Idh1, Idh2, Idh3a, Idh3b, Idh3g, Idnk, Ido1, Ido2, Ids, Idua, Ier2, Ier3,
Ier3ip1, Ier5, Ier5l, Iffo1, Iffo2, Ifi204, Ifi211, Ifi27, Ifi30, Ifi35, Ifit2, Ifitm10, Ifitm2, Ifitm3, Ifnar1, Ifnar2, Ifne, Ifngr1, Ifngr2, Ifnlr1, Ifrd1, Ifrd2, Ift122, Ift140, Ift172,
Ift20, Ift22, Ift25, Ift27, Ift38, Ift43, Ift46, Ift52, Ift57, Ift70b, Ift74, Ift80, Ift81, Ift88, Iftap, Igf1, Igf1r, Igf2bp1, Igf2bp2, Igf2bp3, Igf2r, Igfals, Igfbp2, Igfbp4, Igfbp5,
Igfbp6, Igfbp7, Ighg2b, Ighg2c, Ighmbp2, Igkc, Igkv1-35, Igsf11, Igsf3, Igsf5, Igsf8, Igsf9, Ihh, Ik, Ikbip, Ikbkb, Ikbke, Ikbkg, Ikzf2, Ikzf3, Ikzf4, Ikzf5, Il10ra, Il10rb, Il11ra1,
Il13ra1, Il13ra2, Il15, Il15ra, Il16, Il17b, Il17d, Il17ra, Il17rb, Il17rc, Il17rd, Il17re, Il18r1, Il1r1, Il1rap, Il1rn, Il20rb, Il22ra1, Il2rb, Il31ra, Il33, Il34, Il3ra, Il4i1, Il4ra,
Il6, Il6ra, Il6st, Il7, Il9r, Ildr1, Ilf2, Ilf3, Ilk, Ilkap, Ilrun, Immp1l, Immp2l, Immt, Imp3, Imp4, Impa1, Impa2, Impact, Impdh1, Impdh2, Inafm2, Inava, Inca1, Incenp,
Inf2, Ing1, Ing2, Ing3, Ing5, Inha, Inhba, Inhca, Inip, Ino80, Ino80b, Ino80c, Ino80d, Ino80e, Inpp1, Inpp4a, Inpp5a, Inpp5b, Inpp5d, Inpp5e, Inpp5f, Inpp5j, Inpp5k, Ins2, Insc,
Insig1, Insig2, Insl6, Insr, Insrr, Ints1, Ints10, Ints11, Ints12, Ints13, Ints14, Ints2, Ints3, Ints4, Ints5, Ints6, Ints8, Ints9, Invs, Ip6k1, Ip6k2, Ipmk, Ipo11, Ipo13, Ipo4,
Ipo5, Ipo7, Ipo8, Ipo9, Ipp, Ippk, Iqank1, Iqcc, Iqce, Iqcg, Iqch, Iqck, Iqgap3, Iqsec1, Irag2, Irak1, Irak1bp1, Irak2, Irak3, Irak4, Ireb2, Irf1, Irf2, Irf2bp1, Irf2bp2,
Irf2bpl, Irf3, Irf4, Irf6, Irf7, Irf9, Irgm2, Irgq, Irs2, Irs3, Irx1, Irx3, Irx5, Isca1, Isca2, Iscu, Isg15, Isg20, Isg20l2, Islr, Islr2, Isoc1, Isoc2a, Ist1, Isy1,
Isyna1, Itch, Itfg2, Itga10, Itga2b, Itga3, Itga6, Itga9, Itgal, Itgav, Itgax, Itgb1, Itgb1bp1, Itgb3, Itgb3bp, Itgb5, Itgb8, Itih5, Itm2b, Itm2c, Itpa, Itpk1, Itpka, Itpkb, Itpkc,
Itpr1, Itpr2, Itpr3, Itprid1, Itprid2, Itprip, Itpripl1, Itpripl2, Itsn1, Ivd, Ivns1abp, Iws1, Izumo1, Izumo4, Jade1, Jade2, Jade3, Jag1, Jagn1, Jak1, Jak2, Jam2, Jarid2, Jcad, Jdp2,
Jkamp, Jmjd1c, Jmjd4, Jmjd6, Jmjd7, Jmjd8, Jmy, Josd1, Josd2, Jph1, Jph2, Jpt1, Jpt2, Jrkl, Jtb, Jun, Junb, Jund, Jup, Kalrn, Kank1, Kank2, Kansl1, Kansl2, Kansl3,
Kars1, Kat14, Kat2a, Kat2b, Kat5, Kat6a, Kat6b, Kat7, Kat8, Katna1, Katnal2, Katnbl1, Katnip, Kazald1, Kazn, Kbtbd12, Kbtbd13, Kbtbd2, Kbtbd3, Kbtbd4, Kbtbd6, Kbtbd7, Kbtbd8, Kcmf1, Kcna4,
Kcna7, Kcnab1, Kcnab2, Kcnab3, Kcnb1, Kcnc1, Kcne3, Kcne4, Kcng3, Kcnh1, Kcnh2, Kcnip3, Kcnip4, Kcnj11, Kcnj12, Kcnj16, Kcnj2, Kcnk1, Kcnk10, Kcnk2, Kcnk5, Kcnma1, Kcnmb4, Kcnn4, Kcnq1,
Kcnq3, Kcnt2, Kctd1, Kctd10, Kctd12, Kctd14, Kctd15, Kctd17, Kctd18, Kctd2, Kctd21, Kctd3, Kctd5, Kctd6, Kctd7, Kctd8, Kctd9, Kdelr1, Kdelr2, Kdelr3, Kdf1, Kdg4, Kdm1a, Kdm1b, Kdm2b,
Kdm3a, Kdm3b, Kdm4a, Kdm4b, Kdm4c, Kdm4d, Kdm5a, Kdm5b, Kdm5c, Kdm6b, Kdm7a, Kdm8, Kdsr, Keap1, Khdc4, Khdrbs1, Khdrbs3, Khk, Khnyn, Kiaa0100, Kiaa0895, Kidins220, Kif11, Kif13a, Kif13b,
Kif14, Kif15, Kif16b, Kif17, Kif18a, Kif1b, Kif1c, Kif20a, Kif20b, Kif21a, Kif22, Kif23, Kif24, Kif2a, Kif2c, Kif3a, Kif3b, Kif5b, Kif5c, Kif9, Kifap3, Kifbp, Kifc1, Kifc5b, Kin,
Kirrel1, Kiss1r, Kit, Kitl, Kiz, Klc1, Klc3, Klc4, Klf10, Klf11, Klf13, Klf14, Klf15, Klf2, Klf3, Klf4, Klf5, Klf7, Klf9, Klhdc1, Klhdc10, Klhdc2, Klhdc3, Klhdc4, Klhdc7a,
Klhdc8b, Klhdc9, Klhl10, Klhl11, Klhl12, Klhl13, Klhl15, Klhl18, Klhl2, Klhl20, Klhl21, Klhl22, Klhl24, Klhl26, Klhl28, Klhl29, Klhl32, Klhl33, Klhl36, Klhl38, Klhl7, Klhl8, Klhl9, Klk1b21, Klk1b24,
Klk1b27, Kmt2a, Kmt2b, Kmt2d, Kmt2e, Kmt5a, Kmt5b, Kmt5c, Kng2, Knl1, Knop1, Knstrn, Kntc1, Kpna1, Kpna3, Kpna4, Kpna7, Kpnb1, Kptn, Krabd3, Krcc1, Kremen1, Kri1, Krit1, Krr1,
Krt14, Krt18, Krt19, Krt32, Krt33a, Krt35, Krt4, Krt6a, Krt7, Krt73, Krt75, Krt77, Krt78, Krt8, Krt80, Krt86, Krtap3-2, Krtcap2, Krtcap3, Ksr1, Kti12, Ktn1, Kxd1, Ky, Kyat1,
Kyat3, L2hgdh, L3hypdh, L3mbtl2, Lacc1, Lactb, Lactb2, Lad1, Lage3, Lama1, Lama2, Lama3, Lama4, Lama5, Lamb1, Lamb2, Lamb3, Lamc1, Lamc2, Lamc3, Lamp1, Lamp2, Lamtor1, Lamtor2, Lamtor3,
Lamtor4, Lamtor5, Lancl1, Lancl2, Lao1, Lap3, Laptm4a, Laptm4b, Large1, Large2, Larp1, Larp1b, Larp4, Larp4b, Larp7, Lars1, Lars2, Las1l, Lasp1, Lat, Lats1, Lats2, Lbh, Lbhd1, Lbp,
Lbr, Lca5, Lca5l, Lck, Lclat1, Lcmt1, Lcmt2, Lcn2, Lcorl, Lcp1, Ldah, Ldb1, Ldb2, Ldha, Ldhb, Ldhd, Ldlr, Ldlrad3, Ldlrad4, Ldlrap1, Lekr1, Lemd1, Lemd2, Lemd3, Leng8,
Leng9, Leo1, Leprot, Leprotl1, Letm1, Letm2, Letmd1, Lfng, Lgals1, Lgals12, Lgals2, Lgals3, Lgals3bp, Lgals4, Lgals8, Lgals9, Lgalsl, Lgi3, Lgi4, Lgmn, Lgr4, Lgr5, Lgr6, Lhfpl2, Lhfpl7,
Lhpp, Lhx1, Lhx2, Lhx4, Lhx9, Lias, Lif, Lifr, Lig1, Lig3, Lig4, Lima1, Limch1, Limd2, Limk1, Limk2, Lims1, Lims2, Lin37, Lin54, Lin7b, Lin7c, Lin9, Lingo1, Lins1,
Lipe, Liph, Lipt1, Lipt2, Litaf, Lix1l, Llgl1, Llgl2, Llph, Lman1, Lman2l, Lmbr1, Lmbr1l, Lmbrd1, Lmbrd2, Lmcd1, Lmf1, Lmf2, Lmna, Lmnb1, Lmnb2, Lmntd1, Lmntd2, Lmo4, Lmo7,
Lmtk2, Lnpep, Lnpk, Lnx1, Lnx2, Lonp1, Lonp2, Lonrf1, Lonrf3, Lox, Loxl1, Lpar2, Lpar5, Lpar6, Lpcat2, Lpcat3, Lpcat4, Lpgat1, Lpin1, Lpin2, Lpin3, Lpl, Lpp, Lratd1, Lratd2,
Lrba, Lrch1, Lrch3, Lrch4, Lrfn3, Lrfn4, Lrif1, Lrig1, Lrig2, Lrig3, Lrmda, Lrp1, Lrp10, Lrp11, Lrp12, Lrp3, Lrp6, Lrp8, Lrpap1, Lrpprc, Lrr1, Lrrc1, Lrrc10, Lrrc14, Lrrc15,
Lrrc17, Lrrc18, Lrrc2, Lrrc20, Lrrc24, Lrrc26, Lrrc27, Lrrc28, Lrrc31, Lrrc36, Lrrc3c, Lrrc4, Lrrc40, Lrrc41, Lrrc42, Lrrc45, Lrrc46, Lrrc47, Lrrc49, Lrrc51, Lrrc52, Lrrc56, Lrrc57, Lrrc58, Lrrc59,
Lrrc61, Lrrc63, Lrrc73, Lrrc74b, Lrrc75a, Lrrc75b, Lrrc8a, Lrrc8b, Lrrc8c, Lrrc8d, Lrrc9, Lrrcc1, Lrrfip1, Lrrfip2, Lrriq3, Lrrk1, Lrrn3, Lrrn4cl, Lrrtm1, Lrsam1, Lrtm1, Lrwd1, Lsamp, Lsg1, Lsm1,
Lsm10, Lsm11, Lsm12, Lsm14a, Lsm14b, Lsm2, Lsm3, Lsm4, Lsm5, Lsm6, Lsm7, Lsm8, Lsmem1, Lsr, Lss, Lta4h, Ltb4r2, Ltbp1, Ltbp2, Ltbr, LTO1, Ltv1, Luc7l, Luc7l2, Luc7l3,
Lurap1, Lurap1l, Luzp1, Lxn, Ly6e, Ly6g, Ly6g6d, Ly6k, Ly75, Lyar, Lyn, Lynx1, Lypd3, Lypd6, Lypla1, Lypla2, Lyplal1, Lyrm1, Lyrm2, Lyrm4, Lyrm7, Lyrm9, Lyset, Lysmd1, Lysmd2,
Lysmd3, Lysmd4, Lyst, Lyve1, Lyzl4, Lyzl6, Lzic, Lztfl1, Lzts1, Lzts2, Lzts3, M6pr, Mab21l1, Mab21l3, Macf1, Macir, Maco1, Macrod1, Macrod2, Macroh2a1, Mad1l1, Mad2l1, Mad2l1bp, Mad2l2, Madd,
Maea, Maf, Maf1, Mafa, Mafb, Maff, Mafg, Mafk, Mageb3, Maged1, Maged2, Magee1, Mageh1, Magi1, Magi2, Magi3, Magoh, Magohb, Maip1, Mak16, Mall, Malsu1, Malt1, Mamdc4, Maml1,
Maml3, Mamld1, Man1a, Man1a2, Man1b1, Man1c1, Man2a1, Man2a2, Man2b1, Man2b2, Man2c1, Manba, Manbal, Manf, Mansc1, Maoa, Map1a, Map1lc3a, Map1lc3b, Map2k1, Map2k2, Map2k3, Map2k4, Map2k6, Map2k7,
Map3k1, Map3k11, Map3k12, Map3k14, Map3k2, Map3k20, Map3k21, Map3k4, Map3k5, Map3k6, Map3k7, Map3k8, Map3k9, Map4, Map4k1, Map4k2, Map4k3, Map4k4, Map4k5, Map6, Map7d1, Map7d2, Map9, Mapda, Mapk1,
Mapk14, Mapk1ip1, Mapk1ip1l, Mapk3, Mapk6, Mapk7, Mapk8, Mapk8ip3, Mapkap1, Mapkapk2, Mapkapk3, Mapkapk5, Mapkbp1, Mapre1, Mapre2, Mapre3, Mapt, Marchf1, Marchf10, Marchf2, Marchf4, Marchf5, Marchf6, Marchf7, Marchf8,
Marcks, Marcksl1, Marf1, Mark2, Mark3, Mark4, Mars1, Mars2, Marveld1, Masp1, Mast2, Mast3, Mast4, Mastl, Mat2a, Mat2b, Matn2, Matn3, Matr3, Mau2, Mavs, Mbd2, Mbd3, Mbd4, Mbd5,
Mbd6, Mbip, Mblac2, Mbnl1, Mbnl2, Mboat1, Mboat2, Mboat7, Mbp, Mbtd1, Mbtps1, Mc5r, Mcat, Mcc, Mccc1, Mccc2, Mcee, Mcf2l, Mcfd2, Mcl1, Mcm10, Mcm2, Mcm3, Mcm3ap, Mcm4,
Mcm6, Mcm7, Mcm8, Mcmbp, Mcoln1, Mcoln2, Mcph1, Mcrip1, Mcrip2, Mcrs1, Mctp2, Mcts1, Mcts2, Mcu, Mcub, Mcur1, Mdc1, Mdfic, Mdga2, Mdh1b, Mdm2, Mdm4, Mdn1, Mdp1, Me1,
Mea1, Meaf6, Meak7, Mecom, Mecp2, Mecr, Med1, Med10, Med11, Med12, Med12l, Med13, Med13l, Med14, Med15, Med16, Med17, Med18, Med20, Med22, Med24, Med26, Med27, Med28, Med29,
Med30, Med31, Med4, Med6, Med7, Med8, Med9, Mef2a, Mef2c, Mef2d, Megf10, Megf11, Megf6, Megf8, Megf9, Meig1, Meis1, Memo1, Men1, Mepce, Mertk, Mesd, Mest, Met, Metap1,
Metap1d, Metap2, Metrnl, Mettl1, Mettl13, Mettl14, Mettl15, Mettl16, Mettl17, Mettl18, Mettl2, Mettl21a, Mettl21e, Mettl23, Mettl24, Mettl25, Mettl25b, Mettl26, Mettl27, Mettl28, Mettl3, Mettl4, Mettl5, Mettl6, Mettl8,
Mettl9, Mex3a, Mex3b, Mex3c, Mex3d, Mfap1a, Mfap1b, Mfap3, Mfap3l, Mfap5, Mff, Mfge8, Mfhas1, Mfn1, Mfsd1, Mfsd11, Mfsd12, Mfsd2a, Mfsd6l, Mfsd8, Mga, Mgarp, Mgat1, Mgat2, Mgat4b,
Mgll, Mgme1, Mgmt, Mgp, Mgrn1, Mgst1, Mgst2, Mgst3, Mia, Mia2, Mia3, Mib1, Mib2, Mical1, Mical2, Micall2, Micos10, Micos13, Micu1, Micu2, Mid1, Mid1ip1, Mid2, Mideas, Midn,
Mief1, Mief2, Mien1, Mier1, Mier3, Mif, Mif4gd, Miga2, Miip, Milr1, Mims1, Mims2, Minar2, Mindy1, Mindy2, Mindy3, Mindy4, Mink1, Minpp1, Mios, Mipep, Mipol1, Mis12, Mis18a, Mis18bp1,
Mitd1, Mitf, Mix23, Mki67, Mkks, Mkln1, Mknk1, Mknk2, Mkrn1, Mkrn2, Mkrn3, Mlf1, Mlf2, Mlh1, Mlh3, Mlkl, Mllt1, Mllt10, Mllt11, Mllt3, Mllt6, Mlph, Mlst8, Mlx, Mlxip,
Mlxipl, Mlycd, Mmaa, Mmab, Mmachc, Mmadhc, Mmd, Mmgt1, Mmgt2, Mmp14, Mmp15, Mmp16, Mmp23, Mmp24, Mmp27, Mmp7, Mms19, Mms22l, Mmut, Mn1, Mnat1, Mnd1, Mnmip1, Mns1, Mnt,
Moap1, Mob1a, Mob1b, Mob2, Mob3a, Mob3b, Mob3c, Mob4, Mocos, Mocs1, Mocs2, Mocs3, Mogat1, Mogs, Mon1a, Mon1b, Mon2, Morc2a, Morc3, Morf4l1, Morf4l2, Morn1, Morn2, Morn4, Morn5,
Mospd1, Mospd2, Mospd3, Mpc1, Mpc2, Mpdu1, Mpdz, Mpeg1, Mpg, Mphosph10, Mphosph6, Mphosph8, Mphosph9, Mpi, Mplkip, Mpnd, Mpp1, Mpp7, Mppe1, Mpped2, Mprip, Mpst, Mpv17, Mpv17l, Mpv17l2,
Mpz, Mpzl1, Mpzl2, Mpzl3, Mr1, Mrap, Mras, Mrc2, Mrfap1, Mrgbp, Mri1, Mrm1, Mrm3, Mrnip, Mro, Mroh1, Mroh2a, Mroh8, Mrpl1, Mrpl10, Mrpl11, Mrpl12, Mrpl14, Mrpl15, Mrpl16,
Mrpl17, Mrpl18, Mrpl19, Mrpl2, Mrpl20, Mrpl21, Mrpl22, Mrpl23, Mrpl24, Mrpl27, Mrpl28, Mrpl3, Mrpl30, Mrpl32, Mrpl33, Mrpl34, Mrpl35, Mrpl36, Mrpl37, Mrpl38, Mrpl39, Mrpl40, Mrpl41, Mrpl42, Mrpl43,
Mrpl44, Mrpl45, Mrpl46, Mrpl47, Mrpl48, Mrpl49, Mrpl50, Mrpl52, Mrpl53, Mrpl54, Mrpl55, Mrpl57, Mrpl58, Mrpl9, Mrps10, Mrps11, Mrps12, Mrps14, Mrps15, Mrps16, Mrps17, Mrps18a, Mrps18b, Mrps18c, Mrps2,
Mrps21, Mrps22, Mrps23, Mrps24, Mrps25, Mrps26, Mrps27, Mrps28, Mrps30, Mrps31, Mrps33, Mrps34, Mrps35, Mrps5, Mrps6, Mrps7, Mrps9, Mrrf, Mrs2, Mrtfa, Mrtfb, Mrto4, Ms4a4a, Ms4a4d, Ms4a6c,
Ms4a6d, Ms4a7, Ms4a8a, Msantd1, Msantd2, Msgn1, Msh2, Msh3, Msh6, Msi2, Msl1, Msl2, Msl3, Msl3l2, Msmo1, Msrb1, Msrb3, Mst1r, Msto1, Msx1, Mt1, Mt2, Mt3, Mta2, Mta3,
Mtarc1, Mtarc2, Mtch1, Mtch2, Mtcl1, Mtcl2, Mtcp1, Mtdh, Mterf2, Mterf3, Mterf4, Mtf1, Mtf2, Mtfmt, Mtfp1, Mtfr1, Mtfr1l, Mtfr2, Mtg1, Mtg2, Mthfd1, Mthfd1l, Mthfd2l, Mthfr, Mthfsd,
Mthfsl, Mtif2, Mtif3, Mtln, Mtmr1, Mtmr10, Mtmr11, Mtmr12, Mtmr14, Mtmr2, Mtmr3, Mtmr4, Mtmr6, Mtmr7, Mtmr9, Mtnap1, Mto1, Mtpap, Mtpn, Mtr, Mtres1, Mtrex, Mtrf1l, Mtrr, Mtss1,
Mtss2, Mttp, Mtus1, Mtx1, Mtx2, Muc1, Muc15, Mul1, Mus81, Mutyh, Mvb12a, Mvb12b, Mvd, Mvk, Mvp, Mx2, Mxd1, Mxd3, Mxd4, Mxi1, Mxra7, Mxra8, Myb, Mybbp1a, Mybl2,
Mybpc1, Mybpc2, Myc, Mycbp, Mycbp2, Mycl, Mycn, Myd88, Mydgf, Myef2, Myg1, Myh10, Myh14, Myh9, Myl12a, Myl3, Myl4, Myl6, Myl6b, Myl9, Mylip, Mylk, Mylk3, Mynn, Myo10,
Myo18a, Myo19, Myo1b, Myo1c, Myo1d, Myo1e, Myo1g, Myo1h, Myo5a, Myo5c, Myo7a, Myo9a, Myo9b, Myocd, Myorg, Mypop, Myrip, Mysm1, Myzap, Mzf1, Mzt2, N4bp1, N4bp2, N4bp2l1, N4bp2l2,
N4bp3, Naa10, Naa12, Naa15, Naa16, Naa20, Naa25, Naa30, Naa35, Naa38, Naa40, Naa50, Naa60, Naa80, Naaa, Naalad2, Nab1, Nab2, Nabp1, Nabp2, Nacc1, Nacc2, Nadk, Nadk2, Nadsyn1,
Nae1, Naf1, Naga, Nagk, Naglu, Nagpa, Nampt, Nanp, Nap1l1, Nap1l3, Nap1l4, Napa, Napb, Napepld, Napg, Narf, Nars1, Nars2, Nasp, Nat10, Nat2, Nat8f1, Nat9, Natd1, Nav1,
Nav2, Nav3, Naxd, Naxe, Nbas, Nbea, Nbeal1, Nbeal2, Nbl1, Nbr1, Ncald, Ncam1, Ncapd2, Ncapg, Ncapg2, Ncaph, Ncaph2, Ncbp2, Ncbp2as2, Ncdn, Nceh1, Ncf2, Ncf4, Nck1, Nck2,
Nckap5, Nckap5l, Ncln, Ncoa2, Ncoa4, Ncoa5, Ncoa6, Ncoa7, Ncor2, Ncstn, Ndc1, Ndc80, Nde1, Ndel1, Ndfip1, Ndfip2, Ndor1, Ndrg1, Ndrg2, Ndrg3, Ndst3, Ndufa1, Ndufa10, Ndufa11, Ndufa12,
Ndufa13, Ndufa2, Ndufa3, Ndufa5, Ndufa6, Ndufa7, Ndufa8, Ndufa9, Ndufab1, Ndufaf1, Ndufaf2, Ndufaf3, Ndufaf4, Ndufaf5, Ndufaf7, Ndufaf8, Ndufb10, Ndufb11, Ndufb2, Ndufb4, Ndufb5, Ndufb6, Ndufb7, Ndufb8, Ndufb9,
Ndufc1, Ndufc2, Ndufs1, Ndufs2, Ndufs3, Ndufs4, Ndufs5, Ndufs6, Ndufs7, Ndufs8, Ndufv1, Ndufv2, Ndufv3, Neb, Nebl, Necab2, Necab3, Necap1, Necap2, Nectin1, Nectin2, Nectin3, Nectin4, Nedd1, Nedd4,
Nedd4l, Nedd8, Nedd9, Negr1, Neil1, Neil2, Neil3, Nek1, Nek11, Nek2, Nek3, Nek4, Nek7, Nek8, Nek9, Nelfa, Nelfb, Nelfcd, Nemf, Nemp1, Nemp2, Nenf, Net1, Neu1, Neu2,
Neu3, Neurl2, Neurl3, Nexn, Nf1, Nf2, Nfam1, Nfasc, Nfat5, Nfatc2, Nfatc2ip, Nfatc3, Nfe2l1, Nfe2l2, Nfe2l3, Nfia, Nfib, Nfic, Nfil3, Nfix, Nfkb1, Nfkb2, Nfkbia, Nfkbib, Nfkbid,
Nfkbie, Nfkbil1, Nfkbiz, Nfrkb, Nfs1, Nfu1, Nfx1, Nfxl1, Nfyb, Nfyc, Ngdn, Ngef, Ngly1, Ngrn, Nhej1, Nherf1, Nherf2, Nhlrc2, Nhlrc3, Nhlrc4, Nhp2, Nhs, Nhsl1, Nhsl2, Niban1,
Niban2, Niban3, Nicn1, Nif3l1, Nifk, Nin, Ninj1, Ninj2, Ninl, Nip7, Nipa2, Nipal2, Nipal3, Nipbl, Nipsnap2, Nipsnap3b, Nisch, Nit1, Nit2, Nkain1, Nkap, Nkapd1, Nkapl, Nkd1, Nkd2,
Nkiras1, Nkiras2, Nkrf, Nktr, Nle1, Nlgn2, Nlk, Nln, Nlrc4, Nlrc5, Nlrp3, Nlrx1, Nmbr, Nmd3, Nme2, Nme4, Nme5, Nme6, Nme7, Nmi, Nmnat1, Nmnat3, Nmrk1, Nmt1, Nmt2,
Nnt, Noa1, Noazfp, Nob1, Noc2l, Noc4l, Noct, Nod1, Nod2, Nol10, Nol11, Nol12, Nol3, Nol4l, Nol6, Nol7, Nol8, Nol9, Nolc1, Nom1, Nomo1, Nono, Nop10, Nop14, Nop16,
Nop2, Nop53, Nop56, Nop58, Nopchap1, Nos1ap, Nos2, Nosip, Notch1, Notum, Nova1, Nox4, Noxo1, Npas2, Npat, Npc1, Npc2, Npcd, Npdc1, Npepl1, Npepps, Npffr2, Nphp1, Nphp3, Nphp4,
Npl, Npm1, Nppc, Npr1, Npr2, Nprl2, Nprl3, Nptn, Nptx2, Nptxr, Npy4r, Nqo1, Nqo2, Nr1d1, Nr1d2, Nr1h2, Nr1h3, Nr2c1, Nr2c2, Nr2c2ap, Nr2e1, Nr2f6, Nr3c2, Nr4a1, Nr4a2,
Nr4a3, Nr5a1, Nradd, Nrarp, Nras, Nrbf2, Nrbp1, Nrdc, Nrde2, Nrep, Nrf1, Nrg4, Nrip1, Nrm, Nrp2, Nrros, Nrtn, Nrxn1, Nrxn2, Nrxn3, Nsa2, Nsd3, Nsdhl, Nsf, Nsfl1c,
Nsg1, Nsl1, Nsmaf, Nsmce1, Nsmce2, Nsmce3, Nsmce4a, Nsmf, Nsrp1, Nsun2, Nsun3, Nsun4, Nsun5, Nsun6, Nsun7, Nt5c, Nt5c2, Nt5c3, Nt5c3b, Nt5dc3, Ntan1, Ntaq1, Ntm, Ntmt1, Ntn1,
Ntn3, Ntn4, Ntng2, Ntpcr, Nuak1, Nuak2, Nub1, Nubp1, Nubp2, Nubpl, Nucb2, Nucks1, Nucleolin, Nudc, Nudcd1, Nudcd2, Nudt1, Nudt12, Nudt13, Nudt16, Nudt16l1, Nudt17, Nudt18, Nudt19, Nudt2,
Nudt21, Nudt22, Nudt3, Nudt4, Nudt5, Nudt6, Nudt8, Nudt9, Nuf2, Nufip1, Nufip2, Numa1, Numb, Numbl, Nup107, Nup133, Nup153, Nup155, Nup188, Nup205, Nup210, Nup214, Nup35, Nup37, Nup42,
Nup43, Nup50, Nup54, Nup58, Nup85, Nup93, Nupr1, Nus1, Nusap1, Nutf2, Nvl, Nwd1, Nxf1, Nxn, Nxnl2, Nxpe3, Nxt2, Nynrin, Oaf, Oat, Oaz1, Oaz2, Obi1, Obsl1, Ocel1,
Ociad1, Ocrl, Ocstamp, Odad1, Odad3, Odad4, Odc1, Odf2, Odr4, Ofd1, Oga, Ogdh, Ogdhl, Ogfod1, Ogfod2, Ogfrl1, Ogg1, Ogn, Ogt, Oip5, Oit3, Ola1, Olah, Olfml2b, Olfml3,
Oma1, Omd, Opa1, Opa3, Oplah, Opn1sw, Opn3, Optc, Optn, Or10d3, Or10v9, Or13c7d, Or2at4, Or6d15, Orai1, Orai2, Orai3, Orc1, Orc2, Orc3, Orc4, Orc5, Orc6, Orm1, Orm2,
Orm3, Ormdl1, Ormdl2, Ormdl3, Os9, Osbp, Osbpl10, Osbpl11, Osbpl1a, Osbpl2, Osbpl3, Osbpl5, Osbpl6, Osbpl7, Osbpl8, Osbpl9, Oser1, Osgep, Osgepl1, Osgin1, Osgin2, Osmr, Osr1, Osr2, Ost4,
Ostc, Ostf1, Ostm1, Otoa, Otop2, Otos, Otub1, Otub2, Otud1, Otud3, Otud4, Otud5, Otud6b, Otud7b, Otulin, Otulinl, Otx1, Ovca2, Ovgp1, Ovol1, Ovol2, Oxa1l, Oxct1, Oxld1, Oxnad1,
Oxr1, Oxsm, Oxsr1, Oxtr, P2rx4, P2rx6, P2ry14, P2ry6, P3h1, P3h2, P4ha1, P4ha2, Pa2g4, Pabir1, Pabir2, Pabpc1, Pabpc4, Pabpn1, Pacc1, Pacrg, Pacrgl, Pacs1, Pacs2, Pacsin2, Paf1,
Pafah1b1, Pafah1b2, Pafah1b3, Pafah2, Pag1, Pagr1a, Pagr1b, Paics, Paip2, Paip2b, Pak1ip1, Pak3, Pak4, Pak6, Pakap, Palb2, Pald1, Palld, Pals1, Pals2, Pam, Pam16, Pan2, Pan3, Pank1,
Pank2, Pank3, Pank4, Panx1, Paox, Papola, Papolg, Papss1, Paqr3, Paqr4, Paqr7, Paqr8, Paqr9, Pard3, Pard6b, Park7, Parl, Parm1, Parn, Parp10, Parp11, Parp2, Parp3, Parp4, Parp6,
Parp8, Parp9, Parpbp, Pars2, Parva, Parvb, Parvg, Pask, Pate2, Patj, Patl1, Patz1, Pawr, Pax5, Pax6, Pax8, Paxbp1, Paxip1, Paxx, Pbdc1, Pbk, Pbld1, Pbld2, Pbrm1, Pbx1,
Pbx2, Pbx3, Pbxip1, Pcbd2, Pcbp1, Pcbp2, Pcbp3, Pcca, Pccb, Pcdh1, Pcdh17, Pcdh18, Pcdh19, Pcdh7, Pcdh8, Pcdh9, Pcdhga1, Pcdhgc3, Pcdhgc4, Pced1a, Pced1b, Pcf11, Pcgf1, Pcgf3, Pcgf5,
Pcgf6, Pcid2, Pcif1, Pck2, Pclo, Pcm1, Pcmt1, Pcmtd1, Pcmtd2, Pcna, Pcnp, Pcnx1, Pcnx2, Pcnx3, Pcnx4, Pcolce, Pcp4l1, Pcsk4, Pcsk5, Pcsk7, Pctp, Pcx, Pcyox1, Pcyox1l, Pcyt1a,
Pcyt2, Pdap1, Pdcd10, Pdcd2, Pdcd2l, Pdcd4, Pdcd5, Pdcd6, Pdcd7, Pdcl, Pde10a, Pde12, Pde1a, Pde1c, Pde4a, Pde4b, Pde4c, Pde4d, Pde4dip, Pde5a, Pde6d, Pde7a, Pde7b, Pde8a, Pdf,
Pdgfa, Pdgfc, Pdgfd, Pdgfra, Pdhb, Pdia3, Pdia4, Pdia5, Pdia6, Pdik1l, Pdk1, Pdk2, Pdk4, Pdlim1, Pdlim2, Pdlim4, Pdlim5, Pdlim7, Pdp1, Pdp2, Pdpk1, Pdpr, Pdrg1, Pds5b, Pdss1,
Pdss2, Pdxdc1, Pdxk, Pdxp, Pdzd2, Pdzd7, Pdzd8, Pdzk1, Pdzk1ip1, Pdzrn3, Peak1, Pebp1, Pecam1, Pecr, Peds1, Pef1, Peg12, Peli2, Pelo, Pelp1, Pemt, Penk, Pepd, Pepf, Per1,
Per2, Per3, Perm1, Perp, Pes1, Pet100, Pet117, Pex1, Pex10, Pex11a, Pex11b, Pex11g, Pex12, Pex13, Pex14, Pex16, Pex19, Pex26, Pex3, Pex5, Pex6, Pex7, Pfas, Pfdn2, Pfdn4,
Pfdn5, Pfkfb1, Pfkfb2, Pfkfb3, Pfkfb4, Pfkl, Pfkm, Pfkp, Pfn2, Pfn4, Pgam1, Pgam5, Pgap1, Pgap2, Pgap3, Pgap4, Pgbd5, Pgf, Pgghg, Pggt1b, Pgk1, Pgls, Pglyrp1, Pgm2, Pgm2l1,
Pgm3, Pgm5, Pgp, Pgpep1, Pgr, Pgrmc1, Pgrmc2, Pgs1, Phactr1, Phactr2, Phactr4, Phax, Phb1, Phb2, Phc3, Pheta1, Pheta2, Phf1, Phf11, Phf12, Phf13, Phf14, Phf19, Phf20, Phf20l1,
Phf21a, Phf21b, Phf23, Phf3, Phf5a, Phf7, Phf8, Phgdh, Phip, Phka1, Phkb, Phkg2, Phlda1, Phlda3, Phldb1, Phldb2, Phldb3, Phlpp1, Phospho1, Phospho2, Phpt1, Phrf1, Phtf1, Phtf2, Phyh,
Phyhd1, Phyhipl, Phykpl, Pi15, Pi4k2a, Pi4ka, Pi4kb, Pias1, Pias2, Pias3, Pias4, Picalm, Pick1, Pidd1, Pierce2, Piga, Pigb, Pigc, Pigf, Pigh, Pigk, Pigl, Pigm, Pign, Pigo,
Pigp, Pigq, Pigr, Pigs, Pigt, Pigu, Pigv, Pigw, Pigx, Pigyl, Pigz, Pih1d1, Pih1d2, Pik3c2a, Pik3c2b, Pik3c2g, Pik3c3, Pik3ca, Pik3cb, Pik3cd, Pik3cg, Pik3ip1, Pik3r1, Pik3r2, Pik3r3,
Pik3r5, Pik3r6, Pikfyve, Pilrb2, Pim2, Pim3, Pimreg, Pin1, Pin4, Pink1, Pinlyp, Pinx1, Pip4k2b, Pip4k2c, Pip4p1, Pip4p2, Pip5k1a, Pip5k1b, Pip5k1c, Pip5kl1, Pir, Pisd, Pithd1, Pitpna, Pitpnb,
Pitpnc1, Pitpnm1, Pitpnm3, Pitrm1, Pja1, Pja2, Pjvk, Pkd1, Pkd1l2, Pkd2, Pkd2l2, Pkdcc, Pkdrej, Pkhd1, Pkia, Pkig, Pkm, Pkmyt1, Pkn2, Pkn3, Pknox1, Pkp2, Pkp3, Pkp4, Pla1a,
Pla2g12a, Pla2g15, Pla2g2c, Pla2g4a, Pla2g4e, Pla2g5, Pla2g6, Plaa, Plaat1, Plaat3, Plac8, Plag1, Plagl1, Plagl2, Plat, Plau, Plb1, Plbd2, Plcb1, Plcb4, Plcd1, Plcd3, Plce1, Plcg1, Plcl1,
Plcl2, Pld1, Pld3, Plec, Plek, Plek2, Plekha1, Plekha2, Plekha3, Plekha4, Plekha5, Plekha7, Plekha8, Plekhb1, Plekhb2, Plekhd1, Plekhf1, Plekhf2, Plekhg1, Plekhg2, Plekhg3, Plekhg4, Plekhg5, Plekhh1, Plekhh2,
Plekhh3, Plekhj1, Plekhm1, Plekhm2, Plekhm3, Plekho2, Plekhs1, Plet1, Plgrkt, Plin2, Plin3, Plin4, Plin5, Plk2, Plk3, Plod2, Plod3, Plp2, Plpbp, Plpp1, Plpp3, Plpp5, Plpp6, Plpp7, Plppr2,
Plrg1, Pls1, Pls3, Plscr1, Plscr2, Plscr3, Plscr4, Plxdc2, Plxna1, Plxna3, Plxna4, Plxnb1, Plxnb2, Plxnb3, Plxnd1, Pm20d2, Pmaip1, Pmepa1, Pmf1, Pml, Pmm1, Pmm2, Pmp22, Pmpca, Pmpcb,
Pms1, Pms2, Pnisr, Pnkd, Pnkp, Pnliprp1, Pnmt, Pno1, Pnp, Pnpla2, Pnpla3, Pnpla6, Pnpla7, Pnpla8, Pnpo, Pnpt1, Pnrc1, Pnrc2, Poc1a, Poc5, Podn, Podxl, Pof1b, Pofut1, Pofut2,
Pogk, Poglut1, Poglut2, Pogz, Pola1, Pola2, Polb, Pold1, Pold2, Pold3, Poldip2, Pole2, Pole3, Pole4, Polg, Polg2, Polh, Poli, Polk, Poll, Polm, Poln, Polq, Polr1a, Polr1b,
Polr1c, Polr1d, Polr1e, Polr1f, Polr1g, Polr2a, Polr2b, Polr2c, Polr2d, Polr2e, Polr2f, Polr2g, Polr2h, Polr2i, Polr2j, Polr2k, Polr2l, Polr2m, Polr3a, Polr3b, Polr3c, Polr3d, Polr3e, Polr3g, Polr3gl,
Polr3h, Polr3k, Pom121, Pomgnt1, Pomgnt2, Pomk, Pomp, Pomt1, Pon2, Pon3, Pop4, Pop5, Pop7, Popdc2, Por, Postn, Pot1a, Pot1b, Pou2f1, Pou2f2, Pou5f1, Pou6f1, Ppa1, Ppa2, Ppan,
Ppara, Ppard, Ppargc1b, Ppat, Ppcdc, Ppcs, Ppdpf, Ppfia1, Ppfia3, Ppfia4, Ppfibp2, Pphln1, Ppia, Ppib, Ppid, Ppie, Ppif, Ppig, Ppih, Ppil1, Ppil2, Ppil3, Ppil4, Ppil6, Ppip5k1,
Ppip5k2, Ppl, Ppm1a, Ppm1b, Ppm1d, Ppm1f, Ppm1g, Ppm1h, Ppm1k, Ppm1l, Ppm1m, Ppme1, Ppox, Ppp1ca, Ppp1cb, Ppp1cc, Ppp1r10, Ppp1r11, Ppp1r12a, Ppp1r12b, Ppp1r13b, Ppp1r13l, Ppp1r14b, Ppp1r15a, Ppp1r15b,
Ppp1r16a, Ppp1r1b, Ppp1r2, Ppp1r21, Ppp1r35, Ppp1r37, Ppp1r3b, Ppp1r3c, Ppp1r3e, Ppp1r3f, Ppp1r7, Ppp1r8, Ppp1r9a, Ppp1r9b, Ppp2ca, Ppp2cb, Ppp2r1a, Ppp2r1b, Ppp2r2a, Ppp2r2b, Ppp2r2d, Ppp2r3a, Ppp2r3c, Ppp2r3d, Ppp2r5a,
Ppp2r5b, Ppp2r5c, Ppp2r5d, Ppp2r5e, Ppp3ca, Ppp3cb, Ppp3cc, Ppp3r1, Ppp4c, Ppp4r1, Ppp4r2, Ppp4r3a, Ppp4r3b, Ppp4r4, Ppp5c, Ppp6c, Ppp6r1, Ppp6r3, Pprc1, Ppt1, Ppwd1, Pqbp1, Pradc1, Prag1, Pramel12,
Prc1, Prcc, Prcp, Prdm1, Prdm10, Prdm11, Prdm15, Prdm16, Prdm2, Prdm4, Prdm5, Prdm9, Prdx1, Prdx2, Prdx3, Prdx5, Prdx6, Preb, Prelid1, Prelid2, Prelid3a, Prelid3b, Prep, Prepl, Prex1,
Prex2, Prg4, Prickle1, Prickle2, Prickle3, Prickle4, Prim1, Prim2, Prima1, Primpol, Prkaa2, Prkab1, Prkab2, Prkaca, Prkacb, Prkag1, Prkag2, Prkar1a, Prkar1b, Prkar2a, Prkar2b, Prkca, Prkcd, Prkce, Prkch,
Prkci, Prkcsh, Prkcz, Prkd2, Prkd3, Prkdc, Prkg2, Prkn, Prkra, Prkrip1, Prkx, Prl7d1, Prlr, Prmt2, Prmt3, Prmt5, Prmt6, Prmt7, Prmt9, Prn, Prnp, Proca1, Procr, Prodh, Prom2,
Prorp, Prorsd1, Proser1, Proser3, Prox1, Prpf18, Prpf19, Prpf3, Prpf31, Prpf38a, Prpf38b, Prpf39, Prpf4, Prpf40a, Prpf40b, Prpf4b, Prpf6, Prpf8, Prps1l3, Prpsap1, Prpsap2, Prr11, Prr12, Prr13, Prr14,
Prr14l, Prr15l, Prr3, Prr5l, Prr7, Prrc1, Prrc2b, Prrc2c, Prrg1, Prrg2, Prss16, Prss23, Prss27, Prss35, Prss36, Prss44, Prss56, Prss8, Prune1, Prune2, Prxl2a, Prxl2b, Prxl2c, Psap, Psat1,
Psd3, Psen1, Psen2, Psg27, Psip1, Psma1, Psma2, Psma3, Psma4, Psma6, Psma7, Psmb1, Psmb2, Psmb3, Psmb4, Psmb5, Psmb6, Psmb7, Psmc1, Psmc2, Psmc3, Psmc4, Psmc5, Psmc6, Psmd1,
Psmd11, Psmd12, Psmd13, Psmd2, Psmd3, Psmd4, Psmd5, Psmd6, Psmd7, Psmd8, Psmd9, Psme1, Psme2, Psme4, Psmf1, Psmg1, Psmg2, Psmg3, Psmg4, Pspc1, Psph, Pstk, Pstpip2, Ptbp1, Ptbp2,
Ptbp3, Ptcd1, Ptcd2, Ptcd3, Ptch1, Ptch2, Ptdss2, Pten, Ptgds, Ptger2, Ptges, Ptges2, Ptges3, Ptges3l, Ptgr2, Ptgr3, Ptgs1, Ptgs2, Ptk2, Ptk2b, Ptk7, Ptma, Ptms, Ptov1, Ptp4a1,
Ptp4a2, Ptp4a3, Ptpa, Ptpdc1, Ptpn1, Ptpn11, Ptpn12, Ptpn13, Ptpn14, Ptpn18, Ptpn2, Ptpn21, Ptpn22, Ptpn23, Ptpn3, Ptpn4, Ptpn6, Ptpn9, Ptpra, Ptpre, Ptprf, Ptprg, Ptprk, Ptprm, Ptprs,
Ptpru, Ptprz1, Ptrh1, Ptrh2, Ptrhd1, Pts, Pttg1, Pttg1ip, Pttg1ip2, Puf60, Pum1, Pum2, Pum3, Pura, Purb, Purg, Pus1, Pus10, Pus3, Pus7, Pus7l, Pusl1, Pvr, Pwp1, Pwp2
